Organism: Homo sapiens
Source: GTRD 20.06 (part 6 of 6)
Method: at least one ChIP-seq meta-cluster of the factor in the promoter, -1000 to +100 bp from the transcription start site

Bound genes, continued:
ZDHHC23, POLD2, RASEF, ENSG00000267905, WNT7B, ENSG00000271707, MLH3, STK17B, YWHAE, EEF1AKMT1, MOCS2-DT, ARRDC4, ENSG00000255074, LINC02716, PPFIA3, HEY1, GAL, SATB2, AP001107.5, API5, KIFC3, ENSG00000259867, TMEM147-AS1, MIR3197, AP4B1,
ZNF862, ORC2, KDM3B, ZNF8-ERVK3-1, AGPAT5, PSMD14, SMDT1, GRAMD2A, NUP214, MRPS31P5, OLMALINC, DRC1, CA5BP1, KHDC4, COL1A1, MRPL21, ENSG00000271200, SUGT1P4-STRA6LP, IRF6, MAN2A1, MAP3K4, RNF138, PFDN2, CHRM1, SYT1,
AP003068.3, ARHGAP17, AL021878.2, CCNL2, COX5A, AC026458.2, ALOX15, GPC5, ENSG00000167774, CIB1, CARD9, PIK3R5-DT, ECEL1P2, VAX2, CNRIP1, CDKAL1, ENSG00000115239, FLT3LG, WFDC3, ARFIP1, PLEKHG4B, HNRNPK, SUGT1-DT, ERP29, FREM2,
LMO2, NACA, AHCTF1, ZNF418, ENSG00000277782, PARL, ARID3A, ZNF688, TMEM130, AC106028.2, STARD4, SELENOP, NICOL1, ENSG00000248121, ENSG00000196951, LOC105372480, AC005696.1, MTFR1, ABCA7, COL12A1, CCDC186, EOLA2-DT, VTCN1, ENSG00000238344, RICTOR,
ANKRD33, CDKN2D, ACSS1, TZMP1, PALM, MAP3K12, ENSG00000255045, SH2D3A, CAPZA2, RAB29, ENSG00000279446, POFUT2, AC137590.2, PDHX, GPR101, ATP6V1D, KLHL32, RNU1-47P, ENSG00000279613, PRRT1B, CRYZL1, ENSG00000275688, CDCA4, C14orf119, NUDT9,
SNORA17A, LINC01910, MTF2, PLCB4, FLOT1, RLIG1, TUBA1A, RAD21, MFHAS1, HPSE, UPK3A, SLC22A31, PPP2R5D, WDR87, AC027243.2, MERTK, NKX6-3, ENSG00000004866, KBTBD6-DT, KLHL36, GNA11, ENSG00000227036, NXF1, ENSG00000257052, LINC02683,
ENSG00000229259, ENSG00000272822, FOXA3, USP31, VPS33A, ZNF496, CCT6B, ENSG00000226580, ENSG00000274430, LOC100996437, MYOM2, KPNA4, CRK, GLCE, ARIH2OS, RNA5SP492, FAM86GP, RNU6-1216P, CDK5RAP2, ZFYVE27, DNPEP-AS1, ZDHHC9, UNK, RO60, LINC02613,
EPB41L4A, GS1-24F4.2, ERCC2, ENSG00000248538, ENSG00000243479, TTC12, BBIP1, MVB12A, GABARAP, LTAP1, MTG1, ENSG00000158747, QSER1, ANKRD36C, SUSD3, FZD9, MAPK6-DT, ENSG00000255432, KIAA0753, SLC35B2, KANK2, WSB2, ENSG00000274760, SCEL, OCRL,
BACC1, NDUFAF6, ZNF341, FMC1-LUC7L2, ARL6, IKZF3, NRAV, P2RX4, TMEM14A, AC078846.1, ACSBG1, DNAJC21, ENSG00000260774, MAP3K8, TNNT1, DAB2IP, DIRAS3, LOC124904048, ENSG00000238045, CFAP44, ENSG00000230121, HOXD1, TP53TG1, C21orf91, NEK6,
MT-ND4, AHI1, GTF3C2, BHMT2, SIT1, MAP2K5, LINC01503, FAM169A, CUL4A, WRAP73, GNG12, MARVELD1, CSNK1E, AC126118.1, ZBTB20, SWI5, ASH2L, NECTIN4, METTL4, FSBP, HEIH, ENSG00000223478, MIR5588, GOPC, DNAI7,
A2M-AS1, OTOG, CBL, ATP2B3, PRLR, SMYD4, LOC105379327, FBXO24, BARHL1, RIDA, RFWD3, RHCE, FGFRL1, ANKRD36BP2, NR4A1, LMAN1, TRIM5, ENSG00000276229, SLC35E2B, ZNF175, LINC01707, SNHG18, DHX57, DAXX, UNC5B,
MIR203A, ZAR1L, NDE1, SIRAL2, TAF11, SLC35A4, DISP3, ENSG00000261147, PTGS2, SEPTIN7, SLC2A3, ZNF700, TERC, KIAA0586, ZBTB38, WDR81, MYOCD, ANKRD20A3P, PTDSS2, RPS19BP1, COL8A1, ATAD5, SLC24A1, PDS5A, ENSG00000283201,
PPP1R37, ENSG00000259641, LMX1B, AL353771.1, MIR596, ZNF672, CPPED1, RNF170, DMD, GAREM2, RAD51C, GCNT3, FYCO1, SCOC, MCPH1-DT, HARBI1, C10orf67-AS1, FCGR2A, ARHGAP9, TEPSIN, LOC124904890, BAZ2B, EPC1, CYKILR, PUSL1,
PRSS36, NSUN5, TGFBR3, BMP2K, CPEB2-DT, OCEL1, RSPO4, NBPF25P, TEX14, SENP5, NDFIP2, POU2F1, PXYLP1, MIR548AW, CXADR, USP20, LINC02983, TMEM63A, TTC23, GGACT, TRIO, PPP2R2B, LOC101927702, EPHA5, KYNU,
MESD, MYL6B, TDRD3, ZKSCAN5, STAG1-DT, RRBP1, TNRC18, ENSG00000264860, AL161785.3, WDR70, AL360268.1, NEK7, PPP6C, AC064836.3, DBR1, AP006623.1, GFER, MT1HL1, ZNF283, S100A4, ENSG00000254762, LAS1L, TOMM34, FGD6, ZFYVE19,
RBM27, ENSG00000270136, LINC00467, CLIP3, MYCL, P3H4, AC004771.3, RPL13A, NUDT12, FEV, ATMIN, MKRN1, SCN3B, LEMD2, LIN9, MAN2A2, CRTC3, ENSG00000231584, MSTO1, RUFY2, IQCK, CCDC178, MGAT4A, SLC25A45, ENSG00000279346,
UBALD2, RNF11, TRMT13, SVBP, FAM227A, WBP4, RNU7-195P, ENSG00000261514, ENSG00000252192, REPS1, AP1G1, NPC1L1, MEGF10, PADI2, SH3BP4, CENPU, F8, GGT7, RHOB, MBLAC1, MRFAP1L1, NXPH4, KIF15, NUDCD2, TOPBP1,
MIGA2, PPM1E, N4BP1, ASPNAT, CDC42EP4, TOMM6, CLUH, SIVA1, IFNAR1, TEN1-CDK3, MED12, SYT12, HDGF, YY1AP1, UNC45A, SEC23A, COX19, AC133065.1, BHLHE41, C4orf46, RPL26L1-AS1, IGLV6-57, KIF23, ARHGEF6, PIGA,
CTBP1-DT, ENSG00000279691, SLCO1A2, TNFSF9, ZAP70, ADAMTS17, URI1, EPHB6, PNPLA3, ARL5B, BOLA3-DT, AFTPH, TASOR2, EDRF1, GRK5, TCAIM, INPP5A, GTF3C2-AS2, KLHL5, CGN, OSBPL9, ENSG00000280186, CCDC8, CDC37, NCF4-AS1,
IRX1, CEP170B, AC099753.1, NXNL2, PALM2, COL23A1, SEC61G, CERKL, STARD6, MRPL38, GLIPR1L2, ENSG00000215398, TRIM24, ENSG00000267952, CNTFR, AC133919.2, TRIM6-TRIM34, CENPM, NKIRAS1, AL109945.1, SOX21, MIA2-AS1, KLKP1, SGIP1, TMTC3,
ENSG00000260806, UQCC3, NINJ1, KLHL6, IL7, APEX2, CLTCL1, LPIN1, LOC105375115, SAMD14, TMEM82, ENSG00000266904, DENND3, TK1, NDC80, ADIPOR1, ENSG00000272556, TARBP1, KIF20B, ENSG00000219993, TSHZ3, NHS, VPS28, NGFR, TNFSF8,
CCNO, BICRA-AS2, HADHA, ENSG00000276141, TCIRG1, NME2, TELO2, PSMD8, PTPMT1, ING5, DIS3, ITGB8, PYGB, CCDC22, GOLGA5, CD24, ENSG00000262099, TOR4A, SAXO5, AKAP8, AC114271.1, PRICKLE2-DT, RHOT1, MGC16275, AC099811.5,
ALS2, COQ5, SYNJ1, GPKOW, NICN1, PROKR1, LINC03048, MIR638, LRP12, PPP1R42, ENSG00000261332, SLC5A3, CPT1C, DGCR2, CC2D1A, DLX2-DT, CEPT1, SGSM2, CYSRT1, CDK18, FAM151B-DT, LCORL, ALG1L9P, UBE2K, MUC20,
TTC33, HRG, ZNF77, HIF1A-AS3, DDHD1, CENPV, ACADM, TMEM79, SMIM5, LACTB, ZNF143, HERPUD2-AS1, KICS2, LINC01770, KCTD11, LRRC8C, ESCO1, C1orf122, LDLR, TMEM265, GDPD3, TAF13, ACY1, NUP98, ATP1B1,
ENSG00000271335, ENSG00000231802, TRMT5, ACTR5, COA3, STK11IP, ENSG00000254635, ZMYM3, LOC105377329, PSMA6, PPP1R9B, DGKQ, APLNR, MORC2, PSMD12, ENSG00000204685, GPR63, OSBPL1A, MFNG, NUDT8, ACVR1C, ATP6AP1, HNRNPUL1, FCF1, CPTP,
MBD2, DYNLT4, SLC30A6, KEAP1, SHANK2, FIRRM, ZNF180, NSG2, HSD17B4, MTPN, PPIF, NUP42, ENSG00000283151, PSMB5, SORL1, NUSAP1, YIPF6, RBCK1, KITLG, LPXN, MIR210HG, ENSG00000245281, METRN, ENSG00000235790, FCSK,
PSPH, ENSG00000239985, LINC01266, LOC105374524, NOP16, SLC3A2, MSX2, PIAS3, ARID3C, TENT4A, NPC2, RDH5, SAV1, PYCR1, OXLD1, NPPB, HOXA6, ST3GAL5, ENSG00000159239, NELFB, SAMD15, CRLF3, AC130343.2, AC114489.1, ATP23,
UTP4, ZNF8-DT, NAXD, LRSAM1, NQO2-AS1, SOCS1, ATP5F1E, SDF2L1, GIPR, BMAL2, FAM88B, ENSG00000258568, GGA1, CAVIN3, GDF9, MMAB, SSR4P1, SRPK2, LAMB3, RUMY1, SLC39A7, MACIR, FBXO39, AL132642.1, HVCN1,
ABCD2, UBE2O, ENSG00000229703, ETV7, SRF, RAB13, MIR3124, TFCP2L1, STMN3, ARHGAP4, TCP11L2, AL355472.2, ENSG00000259687, TPM3P9, TOM1L1, TBILA, RNF212B, LOC100507053, EPHA5-AS1, CCNQ, MIR4458HG, SMARCA5, NUCB2, POLD1, FADS6,
DCAKD, SLC26A6, CAPN15, TMEM97, RNU6-117P, SP8, ACAD9, CPA5, PAX2, CAPN7, FAR2, SERPINB13, ILF3, CYP2W1, ENSG00000280303, HRH3, LINC01116, RAB30, ATOSB, MIR3681HG, DDX41, TECR, LDHD, HRH2, GPR35,
KCTD2, COX7C, EXO1, SLC4A8-AS1, AC020922.4, CTSL, ENTPD5, AC040934.1, CEMIP, KBTBD2, ARNT, NCK1-DT, DYNC2H1, ENSG00000225813, AC073343.2, CTDSPL2, ILRUN, ANKRD23, ENSG00000256646, MFSD12, CFAP418-AS1, ENSG00000283299, HEYL, MACROH2A2, ZFP28-DT,
TRIB1, RRN3P1, AC005625.1, PTK7, TCL1A, ENSG00000274086, CNOT6L, MRPS16, METTL27, PALLD, ALDH5A1, ZNF490, ENSG00000184012, HIVEP3, C3orf80, ENSG00000260526, GART, MAEA, PDE11A, NFYB, FERMT2, PSMD7, MPC1, TAP1, ZDHHC17,
MIR3936HG, N4BP2L1, PRMT9, F2, HSPA8, AC117386.2, GLYATL1, PGS1, USP11, GDPD5, TKFC, ANKRA2, PVT1, CTSH, AC010267.1, RC3H1-DT, LOC105372165, SEL1L, ZNF446, PDP1, USP2-AS1, ENSG00000263627, FEM1C, DYNLT2, C2CD4B,
AANAT, KMT2B, AC233280.1, EIF1AY, PMPCA, RNPEPL1, TTC39B, ENSG00000267676, LOC102724594, HACD2, EXT1, COQ6, SH3TC2-DT, DAGLB, GREM1-AS1, TCF20, ANKRD11-AS2, NUP188, ENSG00000272994, SBNO2, TRG-AS1, PTAFR, ENSG00000263884, OXNAD1, GPC3,
RNF149, AL390294.1, MTHFD2, ISM2, SOCS3, IFT25, ZNF793, ZW10, HDAC4-AS1, FARP2, HDIP1, ENSG00000271538, EXOSC2, ENSG00000242531, RNVU1-19, ZNF667-AS1, SRSF4, ANXA6, GPSM2, LRRC3, MTURN, CGRRF1, ENSG00000233937, AC008738.1, ENSG00000249069,
MBD4, FAM107B, ENSG00000258743, SH3TC1, RPL7A, AC099509.2, INTS5, MFAP1, ENSG00000214646, TFPI2, ZNF224, ART5, ABCB6, DTNA, ENSG00000250600, IDH3A, SAT2, ALK, R3HCC1L, TMTC2, ING2-DT, GAN, CYP1A1, ENSG00000214826, OSTF1,
BOC, LINC02593, CPB2-AS1, EZR-AS1, KIF21B, EXTL3-AS1, USP37, PPP2R3C, SMARCA2, AF241728.1, ENSG00000231188, SNORD25, PLLP, MADCAM1, AC022154.1, ATP12A, SLC39A8, RIPOR3, LRRFIP1, BAHCC1, SNAPC4, SERPINF1, COL4A1, RBMS1, RPS3,
LINC00886, TOMM20, GGCX, AC010319.3, PDIA3, LYPLAL1, ENSG00000253234, CCSER1, SPAG9, AC010680.5, FLOT2, KRR1, AKAP1-DT, ENSG00000234556, AMFR, ZBED8L, PPM1H, SNORD58B, ENSG00000280032, AEBP2, AMD1, ZNF445, IFT22, PTAR1, DAPK1,
HAGH, UBE2Q2, ADSS1, ENSG00000253374, EID3, LINC01315, CREBRF, LOC124904631, ENSG00000267287, ATOH1, MIER3, NTRK2, ENSG00000230258, DUS1L, MX2, TTLL11, FAM89A, ENSG00000225098, PTPRA, HSD17B1, MFAP3, COG3, ZNF771, MMP16, RF02164,
RNF139, ZNF251, MIR6090, SAP30, USP9X, TMEM132A, RNA5SP243, ZSWIM9, DGKE, RCC1L, BGLAP, BIRC2, UBB, CFAP210, PSMD10, AJ239328.1, AFG1L, UBE2E3, ANKRD33B, KATNA1, ENSG00000206145, AC087501.3, TLE1, OCIAD1, CYB5R5,
WDR33, AL031665.2, AC108134.3, ZNF217, LINC02002, NEFL, ZFAND3, MSC, PDXP, ENSG00000276418, MED31, SPRTN, FAT1, GNB2, SIGIRR, ATP6V1F, AL162412.1, SYNE4, ZMYM5, DENND4C, GPRIN2, ENSG00000272663, CLSTN1, WLS, SEM1,
GAS7, LOC100421651, GON4L, AC021188.1, CSAG4, STX11, CATSPERD, PPP6R3, ACSS2, USP13, ZBED5, WDR5B-DT, HAUS2, SLC25A20, FKRP, RGS12, UNC93B1, SNX16, ENSG00000268107, RNF111, NRXN1-DT, CARF, MDP1, SLC25A40, ADGRB3,
BICC1, PAQR9-AS1, XYLT2, BASP1, UBASH3B, PRR14L, AC100793.2, GRID2, CTSF, YWHAH, PLXNC1, SLC12A6, DOP1B, S100A2, GRM7, CDK2AP1, DMTF1-AS1, MRE11, AC140725.1, CNOT9, UBE2D3, AC006449.2, KHDRBS1, ADD1, BMP1,
METTL2A, UTP3, ZDHHC7, PGM2, HAUS1, KIFC2, ZNF571-AS1, GRK3-AS1, ENSG00000253549, MTFR2, HLA-B, ENSG00000244879, RASGEF1C, DUSP14, MYO1B-AS1, AC067750.1, RPL34-DT, RLF, MIER1, SRGAP2C, CAMLG, SAMTOR, AC239799.1, TMX4, CEP57L1,
WT1, TAF6L, TM2D2, PLEKHG2, SLC27A2, AC104187.1, SRD5A1, SF3B3, PRELID2, ADORA2A, HAGLR, LINC01511, RHBDF2, ENSG00000281548, RNFT2, CCDC142, CIB2, PTGES, TCTN1, ENSG00000279708, MYADM, IFT88, SCRN3, SERPINB1, CFAP65-AS1,
NUDT11, ZNF18, GATA3, NUDC, B3GAT3, PSKH2, DYNLRB2, TMEM179B, DDX39A, ENSG00000205716, MTERF1, SCMH1, GZMM, PRRG4, ADCY7, ENSG00000276087, RBMS3-AS3, CAPN1-AS1, RNU2-17P, TM2D3, ENO3, LOC124907725, PAN2, UBQLN1, MIR153-1,
ENSG00000230992, CMC2, ABCB9, IFNGR2, GRIK4, FGFR1OP2, AL022157.1, SNRPD1, PDLIM3, DOLPP1, MIR135B, FBXO5, KANTR, NDUFA9, CTDNEP1, ACOT7, SAMD3, BTBD2, PHB2, ENSG00000273189, ICMT, RNU6-2, SRP72P2, ZWILCH, CRYZL2P-SEC16B,
OTUD3, MRPL50, ELOA, MAK16, STUB1, EPN1, TBC1D24, MDH2, SGTB, TMEM121, TRPM4, PFDN5, RPS29, CEP164, METTL9, SYNGR1, GFI1, FBXO32, P2RX5-TAX1BP3, DRAP1, C11orf71, STYXL1, AC096920.1, EPHB3, L3HYPDH,
AL031848.2, ENSG00000279713, AC147651.3, SCRIB, XPO7, ENSG00000280607, ORAI3, ENSG00000263154, RGS9BP, LOC124903629, AK1, CORIN, ZNF124, ZNF320, MIS18BP1, CCDC120, CEP20, LRRC8A, TNIP1, MARCKSL1, NOTCH2NLA, TSPAN33, PYURF, TTC28, TPGS2,
SYMPK, ATP6V0E1, SF3A2, ENSG00000271581, MXRA7, ENSG00000231566, NOP9, LMNA, ZNF142, PTGFRN, YJU2B, ENSG00000263293, MTHFD1L, LOC107985433, PSME1, HK2, DEMA1, GCSAM, AC112907.1, SH2B3, ENSG00000245059, KLF13, CDC50A, ALAS1, ENSG00000258957,
B3GALT5, SELENOH, NFKBIL1, SNRPF, STAT1, ZSCAN26, PRXL2B, RABGGTA, RNU6-757P, CRYBG1, ENSG00000266013, GLUL, SHFL, SEC61G-DT, STAC2, DOCK5, CACNA1E, ME2, PANK1-AS1, PLAGL2, PLEKHA8, NPL, ENSG00000215154, DYNC1LI1, ENSG00000267422,
VPS13A, LRCH3, SH2B1, AC134043.2, TLX1NB, CDC73, AL138895.1, AL358472.4, ENSG00000235415, MIR618, CRISPLD2, CYP2R1, AC079801.1, GJA3, RNASET2, VPS18, ZC3H7B, ENSG00000250692, ENSG00000249359, PLIN5, RNU6-380P, RRAGA, MRPL18, TCTN3, DNAJC22,
EFCC1, THUMPD1, NAT14, ENSG00000230157, RNU6-246P, FOXJ2, BTN2A1, TMEM108, VAV3, LYRM4, ZNF619, AC068205.2, RAB1A, ENSG00000226233, GEM, AC012414.5, RAB33B-AS1, MID1, SFXN2, NAB1, STK26, ICMT-DT, ENSG00000247317, AL627230.4, COQ8B,
AC016405.2, ZNF585B, SELENOM, IREB2, MYO1C, INTS3, DAP-DT, CARS2, CCDC71L, STEEP1, CAPN10, ARAP1, CRKL, ENSG00000229666, TMEM150A, CALD1, UNC119, ENSG00000282870, CNIH2, ACTA1, ERLEC1, ABHD14A, FAM13B, MIR4435-1, USP28,
ENSG00000254286, SFSWAP, ENSG00000226553, MTF1, ENSG00000283189, KIF20A, DYNLL2, ZNF534, HOXA7, LOC646012, INAFM1, AC011468.5, AKAP2, DEPTOR, AGTPBP1, ITGA1, AC002456.1, AMIGO2, CEBPA, AC093904.1, SLC2A1-DT, GNB5, CCER2, ARF3, ACSF3,
FXN, GNAO1, EPPK1, RNA5SP496, TMEM237, TEDC1, ISG15, ACTR1A, CDH18, CSNK1G2, SMIM19, TOB1-AS1, ENSG00000230216, MASTL, YIF1B, SLFN13, SF3B1, KCTD1, IDI1, ZNF816, ENSG00000258101, PPIB, FAM222A, VWA7, STIMATE,
RTBDN, BAP1, HAPSTR1, WDR5B, LINC01124, MSI2, AACSP1, FP565171.1, ENSG00000278531, RIMS3, VDAC2, ORC5, ENSG00000272772, LZTS1, ELAC2, DBN1, SNORD45C, RPS6KA3, ARMCX5-GPRASP2, ZNF749, ENSG00000258376, NSMF, DNAJC10, NUCKS1, PHOSPHO2,
DOCK4, AHCY, MAP4K2, PLA2G6, ZNF114, TMEM191B, SEMA6C, LDAF1, TLE4, PTCH1, AC103952.1, DRC7, HPGD, TSTD2, ZNF408, RBM10, CYP2S1, DEXI, DNM1, DDX25, SLC71A3P, ENSG00000270889, SETD5, ENSG00000279086, PKIB,
CUL1, CKAP2-DT, JAM3, NUDT21, CDCA7L, SLC39A11, DCDC2, TEAD1, ARL11, RBMX, ENSG00000235945, GPX5, AL590714.1, IFT74, SCN4A, VPS37D, UCHL3, CATSPERE, ZNF800, ENSG00000271855, GRIN1, AC093152.1, THAP5, NIPSNAP2, TMEM63C,
MIR3131, ENSG00000267552, WDR43, DPH6, ACOT11, OGFR-AS1, FPGT-TNNI3K, MAN1B1-DT, THOC1, ZIC1, CCNB2, RN7SL1, FLJ13224, ZNF530, ENSG00000230400, SCNN1B, ARAP2, WDR11-DT, SNHG7, EPN3, FANK1, TMEM200A, CNTN5, GLRA2, B4GALT2,
SPRY4, ZNF529, MSMP, ERVK3-1, VSTM2L, SHMT2, STAG3L4, TNKS, ENSG00000233275, ENSG00000229594, MAN1B1, FAM171A2, LOC101928525, ENSG00000270705, MED7, PER1, SEC13, HDAC1, MIR760, MTUS2, AC009495.3, USP7, ENSG00000225185, PTPN1, SCG2,
RELCH, PRSS12, OPHN1, LINC01779, RNU5A-1, GLYATL1-AS1, CT55, KANK1, NEBL, AHCYL2, CLNS1A, ZNF717, TOLLIP-DT, ALDH3B2, ENSG00000279065, ENSG00000235663, AC009093.4, LARP1, FAM110A, SLC29A2, B4GALT7, ZNF225, ZSCAN5A, EZH2, ANKHD1,
USP6NL, PTBP2, MIR34AHG, ENSG00000280893, GHDC, PARP2, SSR1, SLC19A1, LOC101929494, COL5A3, SSBP1, IMMP1L, EVC, ECI2, CSKMT, LINC01128, RWDD3, RIMS2, VPS9D1, TRAIP, AL590705.1, RAB3IL1, PLEK2, OTUB2, VCPIP1,
TXNRD1, UBE2Q2P7, ZNF256, AP001437.1, SPRED3, PARD6B, LINC01134, HYMAI, PAGE2B, ENSG00000243766, LINC01411, PEX14, TDP2, ING3, ABHD14A-ACY1, COX15, UBR7, ZNF583, CUTA, GPR176, ENSG00000239569, OSR1, KANSL1L, LINC01524, TAT-AS1,
AL161756.1, EFR3B, LRAT, ZNF101, USP54, AC018653.3, HIRA, GPS1, TLDC2, RBM14-RBM4, CCNA2, AC114803.1, SMC5, ANXA11, YTHDF3, PTDSS1, ENSG00000260000, TERF1, AKAP17A, H2AJ, ABHD14B, RPL3, RPP25L, RNU1-5P, TRAP1,
NBR1, MICAL2, AFMID, CD47, SCIN, HABP4, PTGER2, SLC2A4RG, DPH2, CACNG8, NUDT7, NDUFAF8, SET, DCUN1D2, TPCN2, PNMA8B, CALR3, AC007950.2, ZCCHC17, VASH1, SCRT1, OXCT1, HSPA1L, ZNF138, ENSG00000225055,
DGAT1, SDAD1P1, RNU6-29P, ZNF487, ZNF770, AC012065.1, ENSG00000170089, IGF2BP3, PAGE3, SREK1, GLCCI1, SLC20A2, TRAPPC1, SETD9, ENSG00000258999, CATIP-AS1, LINC00466, ID2, ENSG00000224366, TMEM51-AS1, TLCD4-RWDD3, PRPF6, MBTD1, FAM174A, CFAP184,
AC079174.1, EDRF1-DT, GSTP1, OGFOD1, PRMT2IP, PXT1, ENSG00000272980, RNY4P10, RFX3, NDC1, EMC2, LOC101927495, LOC105373888, AC068418.1, ENSG00000124593, PCDHB3, GPR75, ENSG00000224157, DCLRE1A, ENSG00000243024, KCTD18, ARMC2, MIR3147HG, ENSG00000280417, PDXP-DT,
DENND1A, DPY19L2P4, NELFA, ENSG00000273512, ENSG00000272741, SLC17A9, AP003555.2, RHOF, ERO1B, MED13L, TEKT1, RBM15, MAP1A, CA5B, NIPAL3, CEP55, RASA2, AC010980.1, LOC124900275, DPP3, RNVU1-15, NUP85, PNCK, BTG2, NDRG2,
LIPA, MCM5, AC116036.2, ODAD1, AC016257.1, ZNF254, RBM14, CD59, NCKAP5L, RNVU1-26, FAF1, MXI1, S100A9, CSTB, FANCE, SPTSSA, EXTL3, LOC124900637, CISD2, ATXN10, STXBP3, PFKP-DT, ATAD3B, ANKRD13D, CREB3,
RNMT, RGS2, ERP44, GOLGA8B, ADH5, SLC16A7, APOBEC3D, PICALM, ARL4A, PLEKHN1, ENSG00000282836, SRCAP, ENSG00000233328, WWC1, APC, ZNF835, PTMA, STEAP3, AC121757.1, ENSG00000273340, OAS3, JTB-DT, ATP8B2, PSMG4, CAPN2,
FLYWCH2, ZHX1-C8orf76, ZNF326, ENSG00000188002, ZNF747-DT, ARPC5L, FAM86B3P, ENSG00000259115, MATK, PARP8, PRELID3B, RNVU1-18, ARID4B, MEGF8, ITGA6, ENSG00000237945, KCNG3, AL049780.2, ENSG00000269054, SUGT1P4-STRA6LP-CCDC180, ALOXE3, NAPEPLD, ENSG00000226886, REPS2, PXN,
LINC02985, CAMKK2, SGO2, MLYCD, CDHR1, ENSG00000270435, CAV2, AC074257.1, IFT70A, HPF1, CDC14B, B3GNT6, SCAF11, YARS1, MAPT, CYTH1, SMNDC1, PRSS23, LINC02352, TIRAP-AS1, LRRC56, TBC1D30, LONRF1, ENSG00000267591, XAB2,
AC120024.1, ENSG00000226074, TRIM65, MFF-DT, TBCC, ENSG00000215452, ABCC3, AC011511.3, APBB1, LINC00613, LGALS1, SPG11, SLC8A3, QTGAL, BHLHA15, MGME1, AMPD3, ENSG00000260156, CXXC1, MIR373, SEC61A1, NQO1-AS1, AL138995.1, ENSG00000253133, TLL2,
ZNF253, TSC1, MTRFR, GALNT3, SH3BP5, FGF13, DOK4, TIGD4, SEC22C, LOC124904613, LRRFIP2, ENSG00000277553, ENSG00000272459, ZNF37BP, TPST2, KRT19, ENSG00000277072, AC008875.1, BFAR, SKA2, AC104506.1, C8orf33, ASB8, PSKH1, KDM4D,
ZFR, POLG, PEX11B, ENSG00000224149, PROSER2, RMP64, HSD17B2, CACNA1H, CD70, ENSG00000276302, TIFA, PLOD2, FBXL19-AS1, BIRC3, PPIL2, PTPN4, NLGN2, GLI4, ADAM11, ZNF652, UGDH-AS1, TCAM1P, PGM3, HSPA1A, ZSWIM7,
MT1A, CLU, PIPOX, AL354811.1, ENSG00000226435, LAMTOR2, ENSG00000269026, BBS9, JMJD7, ADGRL3, ENSG00000266929, KCNK1, RMI1, PLD3, CATSPERQ, GATA6, SHARPIN, ENSG00000227295, PBX1, AC079305.3, RPS27L, RN7SL181P, MALAT1, FBXO9, ING4,
EFNB3, LINC01011, FXYD2, ENSG00000228288, MED16, SNX32, ENSG00000246560, HSF2, SLC35G1, EIF1, TRAPPC11, NLRC5, TCF4, RPL36AL, TMED8, GCSAML, CCDC28A, MIR3180-5, ISLR2, ENSG00000267120, S100A16, FAM193B, ENSG00000242073, ENSG00000272192, PEX16,
GAGE10, RGS11, ANKRD2, SLC7A1, CPSF3, H1-3, HMGN3-AS1, LMNTD2, ADISSP, SOCS3-DT, BCDIN3D, TIMELESS, MCM9, GFY, UBXN6, GNL3, FAM157D, MDS2, NFS1, SPATA18, PITPNC1, DYRK4, KIAA0232, ATF7IP2, EPHX1,
RPP38-DT, ESF1, EIF4E, RAB27A, FAM20B, ENSG00000276958, ZNF594-DT, SYS1-DBNDD2, AKAP10, ENSG00000224647, SLC4A11, MCTS2, METTL23, HMGXB3, AL137060.3, LINC01229, TANK, PDHB, CEP85, LZTR1, TYW5, HSPA5, BLMH, LINC-PINT, OTX1,
EOMES, RHOD, ENSG00000228293, SNHG17, ZNF860, KLRG1, TIRAP, KAZN, MIR202HG, PTCD3, MARF1, NCBP1, WASF2, CDC42SE1, MAPK8IP1, NUMBL, TARBP2, GSN, BICD2, ZNRF2, NOCT, RN7SL525P, ZNF778, TMEM266, AP000894.3,
THAP6, KCTD6, MRPL42, ACTL6A, LTBP4, ENSG00000187812, PDZD8, LINC00662, GPATCH4, ENSG00000279491, ZNF343, MIR5091, CCDC6, ZNHIT2, PDSS2, ARHGEF39, ENSG00000231304, UBE2I, CHRNE, AC022596.2, ODR4, ENSG00000262587, ENSG00000166272, CHMP7, CCDC149,
PHLDB3, ATF2, ABCC4, SDCBP, TUT1, SKA3, FLNA, KANSL2, ENSG00000268744, CSNK1D, ENSG00000261437, BUD13, PPP1R21, ITPR1-DT, ZNF10, MIA2, CATSPERT, EIF4B, PRMT8, TRPT1, AC026803.2, ADAMTS3, LUC7L, NUP153, PPP1R16B,
APOO, EIF4ENIF1, FGF8, ERBB2, DENND11, ENSG00000258325, TWSG1-DT, ACAT2, INSIG1, CCDC88B, LINC01091, TUBA8, ASPHD1, DYM, ARCN1, SH3BP1, STRA6, CFAP410, ZCWPW1, NEGR1, ENSG00000222438, FAM218A, MCF2L2P1, ENSG00000261215, SPACA6,
PINK1, KIF2A, SETD3, ENSG00000256073, H1-5, ARL1, BASP1-AS1, RNF216, GPHRB, SNORA57, PACC1, SRP54, XRCC3, DYDC2, CALM2, KCTD3, CROCCP3, AC069185.1, NME3, ATP2A1, MIR615, ENSG00000253633, PDE6D, MRI1, C2CD2,
CASC11, ENSG00000239911, ENSG00000216331, STX8, PRR13, CECR2, TAF1D, TMEM230, CR1L, RNF152, SDHB, RAB3GAP2, MALT1-AS1, UNKL, AKAP3, ZNF582, ANKRD40, CLXN, AL359397.1, AP000721.2, AC007405.2, AL139412.1, FBXO15, CACNA2D1, ENSG00000228917,
DTNB, NEURL4, BCL2L13, ENSG00000186184, EIF3J, SLC35F5, ENSG00000258569, FAM13C, ABLIM1, SLC38A4, ARL14EP, IL5RA, SLU7, UBE3C, COMMD9, GDI2, CYB5D2, RTN3, TMEM11-DT, ASTE1, HBQ1, ANKHD1-EIF4EBP3, LOC124905258, SCAMP2, CELF2,
SLC22A15, COQ7, ENSG00000119812, LRP6, FBXL16, ZSCAN10, ZNF155, BORCS8, ENOX2, AC068189.1, TBCD, LINC01775, PAOX, HJURP, RHBDF1, TTLL6, TANGO2, CMBL, PLD6, C1orf216, ENSG00000234233, NCBP3, ENSG00000250222, TET3, R3HDM2,
CD63, VPS4A, KTN1, DPP8, ENSG00000270673, PYGO2, ENSG00000228265, ZDHHC21, ORC4, FAM234B, REL-DT, PLCD1, MIGA1, AL158835.2, RELB, ENSG00000216307, LRRC71, SIRT7, RING1, ARC, ENSG00000205360, ZNF317, PDPR2P, ZBTB3, XKR9,
ZEB1-AS1, PHAF1, SLIT1, COTL1, IL6ST, ZBTB48, GALNS, ERICH1, RNVU1-14, MCF2L2, DPY19L2P3, ALG13, ANKRD6, MAP4K1, LINC00339, ENSG00000260778, TCF12, OSBPL10, MRPL46, KCNAB1, EPB41L5, MSRB2, ENSG00000203761, FNIP2, PAH,
FDX1, TSR2, ENSG00000278665, FAM216A, EIF3B, AC106886.3, LIG3, PSMD13, ACTR8, MECOM, ST6GALNAC3, ENSG00000223508, PIK3CA, ENSG00000213650, DNAJC7, SPON2, ZFYVE16, PSMG1, ULK1, PDIA4, DNAH7, LAMA5, MAIP1, CSRP1, ENSG00000267852,
MNAT1, NOSTRIN, IL40, TRMO, KIAA2013, CEBPB, GMPPB, ENSG00000223458, BRAT1, AGPS-DT, TICAM1, PIGS, TMEM59, SPOP, ENSG00000280217, TUBA1C, ARHGAP44, ENSG00000232054, ENSG00000261886, TCEANC2, PIP4P1, ZC2HC1A, AAMP, LBHD1, ZNF273,
RUBCN, REEP5, ENSG00000203546, MINK1, ENSG00000244255, PLD5, ARL10, PARK7, RPLP0, TMEM102, PRKCD, STAM-DT, ATP9B, NRSN1, AC139530.1, DDX56, AC011498.1, SNRPC, KRT18, AC120498.9, GUSB, TTC3, SNORA14B, WNK3, GATM,
ITM2B, PLD4, ENSG00000258082, PRDX1, TGFB1I1, IGFALS, ENSG00000259923, LINC00879, DVL2, MCIDAS, ENSG00000172014, TMEM117, THPO, SDCBP2-AS1, MIR4279, IST1, RUVBL2, SNED1, TRIM59-IFT80, AL355482.1, TMEM131L, ARFIP2, SGSM1, PAM16, SELENBP1,
KCNC3, SCAF4, QNG1, PARP12, BDNF-AS, RPL23A, SPEN-AS1, ILDR1, CENPC, ISCA1, GANAB, DENND5B, IL6-AS1, DNAJA2, P3H2-AS1, AP3M2, MDH1, GOLGA2, FAM27C, TYK2, NKIRAS2, CWC27, DLL4, LINC00857, EOLA1,
CTH, ZFTA, UBLCP1, ENSG00000280326, PCDHA13, POFUT3, DNAJC13, WDR25, ULK4, GRPEL2, FBXO34, FAAP100, VIM, ODC1, SUPT20HL1, EID1, GAB2, C19orf12, TFAP2A, RNU6-353P, NUBP1, STAT5B, CSRNP3, PEBP4, ENSG00000225613,
ZFYVE26, UMPS, AL161729.2, IFI27L1, AC005332.4, AMPD2, MPZ, TCAF1, CHPF2, ENSG00000260498, ETV4, USE1, RET, GALK1, ACOX1, SLC6A6, TMEM39B, RASSF6, AK2, AC114730.1, ENSG00000259595, AC091133.3, H2AC15, ERLIN1, HOXC-AS1,
ENSG00000283430, ULBP2, GHITM, ENSG00000283257, SLC17A7, AEBP1, HES1, LINC01020, PKP4, NEK5, IPO7, MIR4522, TJP2, AVPR1B-DT, HSBP1L1, EMC10, H2BC4, NUP210, CENPK, EMB, AP000936.1, GTF2H1, CMAHP, ZNG1E, CCDC88A,
BNIP3, PRKAR1A, ENSG00000266202, HTR5A, RDH13, SMAP1, JTB, GJB3, RPS18P4, ALDH6A1, NKX3-1, KIF3C, RPSAP31, ENSG00000267640, RCAN1, H2BC11, MARCHF9, PPP1R12A, ENSG00000228393, OTOP3, ABCB8, NUAK2, AC008764.7, NIT2, VPS37C,
ENSG00000277511, ZNF284, AC018558.1, MIR1284, RASSF3-AS1, FAM222B, RABEPK, ENSG00000224886, APOBEC3C, LRRC37B, ZNF620, SLC19A2, SETD6, ENSG00000188185, SLC48A1, LINC02323, CHD9NB, SDHC, KCNJ5, PLSCR4, AC018692.3, PCMTD2, ENSG00000183514, SMIM14-DT, ERVMER34-1,
KCNH2, ENSG00000246898, NARS1, BCAT2, ASPH, UPF1, C1RL, S1PR2, LMLN, SLC6A16, MYO15B, RABGAP1, REPIN1, HIPK2, LIFR, IER5, C3orf52, H2BP1, DEPDC4, EMP2, GRK4, EPB41L4B, ZBTB17, ZNF696, BCL2,
RWDD2B, CNOT11, ENSG00000259788, ENSG00000256969, HENMT1, IQGAP3, DCAF8, ENSG00000224063, LOC124902629, ZC3H12C, FOXO3, LUCAT1, CIBAR1-DT, AC124944.1, SLC4A7, ENSG00000225264, RPL14, PCNX1, OGG1, MLXIPL, HSD17B1-AS1, LGI3, NCOA6, MSRB1, ATN1,
CANT1, AC019131.1, BTG2-DT, NCEH1, B4GALNT3, SAFB, IRX6, GTF2E1, RN7SL299P, PLOD1, KCNV1, TAF1B, MTIF3, SLC25A30, PDZD11, DOHH, LRRC20, EIF3F, MS4A13, ZNF174, AL121890.5, BANF1, NT5DC1, AC008686.1, CREM,
OXA1L-DT, ZNF335, ENSG00000258674, YIPF5, PHF2, SENP3, AL138760.1, ENSG00000259863, AL512488.1, IRF3, RBX1, HTRA2, ENSG00000272146, ENSG00000250264, ACKR2, BRMS1L, LZTS3, DIABLO, E2F1, AARS1, NECAP2, ENTPD1-AS1, CRYZL2P, GLE1, PPP1R11,
CAMK4, RNU6-950P, CA11, AL391069.3, ENSG00000227702, PAIP2, LOC100996660, CD82, WARS1, CNR1, ANGPTL6, CD27-AS1, RPL28, ENSG00000196295, FAM124A, GPHRA, ADCK1, SPTBN1, PRDM16, ZPR1, MROH8, TRIM58, CEBPA-DT, ZNF233, NUP50-DT,
ENSG00000282527, ANKRD12, SLC37A4, HCG9, ENSG00000281880, PSMC4, SCAT1, PPP1R7, ENSG00000234535, SMIM29, RCAN2, SRGAP1, RUFY3, MRPL51, PABIR3, NT5C3B, KLK4, ENSG00000283224, AC010198.1, AC021016.3, HM13-AS1, ZNF687-AS1, PTGER1, CAPRIN1, GRAMD1A,
CENPS-CORT, MCF2L, SLC38A4-AS1, LOC101930100, ADGRG6, ENSG00000267322, ANKRD42, HEG1, SDHA, RPS3A, NFATC2IP, ENSG00000223951, NOX5, ENSG00000269107, KLHL18, ARHGEF4-AS1, FAM156A, MAFA, SSB, KCTD8, CDCA4P1, AC006450.1, CBX6, ENSG00000262728, MT-ND3,
AC024575.1, PLEKHA1, C2CD4C, ATP11C, MYO5B, CPSF6, LBR, UROD, LINC01126, SMS, MIRLET7IHG, TMPO, AMOTL1, CRPPA, KCNQ2, GAS5, EEPD1, KMT2E, SRP68, SNORA50C, SRPRB, LMNB1, RRP7A, SOAT1, GREB1,
ENSG00000225506, STPG4, PCDHGC3, TMEM263-DT, PDCD1, FUNDC1, ENSG00000250770, SHISA9, AGA, AOPEP, MGST3, MRPL9, AK6, PPAN-P2RY11, FBXO8, TTC38, ELMOD1, CCDC86, PRR5L, GRP, TGFA, CTSA, ENSG00000227492, C2orf69, RBFA,
CBX2, U2AF1, ENSG00000271857, FKBP15, TDRP, CDKN1C, EPS8L1, ALDOA, ENSG00000276991, DZIP3, DACT3, AP1S2, STRBP, NIPBL, BPI, CADM4, IFNGR1, PSMA3, CNTN4, LCE3D, SYT3, LOC105371062, INCA1, C19orf53, ABHD4,
FAM162A, EWSAT1, KLK13, SPPL2A, POLR1E, SPTBN4, KIRREL3, ENSG00000235944, HMOX1, TMX3, LINC02018, ENSG00000204053, SUCLG1, ENSG00000262304, PABPC1L, MSH5-SAPCD1, RANBP2, DRAM1, MLPH, CLEC3A, SH3BP5L, CDH2

Factor: NRF1 (nuclear respiratory factor 1)
